Organism: Sus scrofa
Source: Gene Ontology annotations
Aspect: biological process
Evidence codes: IEA electronic annotation

Genes annotated directly (1):
- CALCR: involved in, IEA

Further genes annotated to more specific terms (10):
- ADM (adrenomedullin)
- CALCA (calcitonin-related polypeptide alpha)
- IAPP (islet amyloid polypeptide)
- RAMP3 (receptor activity modifying protein 3)
- CALCRL
- ADM5 (adrenomedullin 5 (putative))
- RAMP1 (receptor activity modifying protein 1)
- SCN11A (sodium voltage-gated channel alpha subunit 11)
- RAMP2 (receptor activity modifying protein 2)
- ADM2 (adrenomedullin 2)

GO term: calcitonin family receptor signaling pathway
A G protein-coupled receptor signaling pathway initiated by an extracellular member of the calcitonin family (e.g. adrenomedullin, adrenomedullin 2 (intermedin), amylin, calcitonin and calcitonin gene-related peptides (CGRPs)) binding to its receptor on the surface of a target cell, and ending with the regulation of a downstream cellular process.
Identifier: GO:0097646
Synonyms: calcitonin family receptor signalling pathway
Parent terms: is a G protein-coupled receptor signaling pathway
Child terms with annotated genes: amylin receptor signaling pathway (5); calcitonin gene-related peptide receptor signaling pathway (4); adrenomedullin receptor signaling pathway (6)
